# coronary aneurysm

Organism: Homo sapiens
Source: Alliance of Genome Resources disease annotations
Evidence codes: IAGP association of genotype and phenotype; IEP expression pattern

Abnormal balloon- or sac-like dilatation in the wall of CORONARY VESSELS. Most coronary aneurysms are due to CORONARY ATHEROSCLEROSIS, and the rest are due to inflammatory diseases, such as KAWASAKI DISEASE.

Associated genes (2):
- ADIPOQ (adiponectin, C1Q and collagen domain containing): marker, IEP PMID:22683371
- MMP12 (matrix metallopeptidase 12): implicated, IAGP PMID:12103254

Identifier: DOID:3362
Synonyms: Aneurysmal lesion of coronary artery; aneurysm of coronary vessels; arteriovenous aneurysm of coronary vessels; Coronary Aneurysms
Parent terms: is a Coronary Disease; is a heart aneurysm
